Organism: Homo sapiens
Source: Harmonizome dataset COMPARTMENTS Curated Protein Localization Evidence Scores
Set type: cellular component
Association: protein-cellular component associations by integrating evidence from manual literature curation
Measurement: association by literature curation

Genes (52):
WDFY3, SNCA, UBD, HAP1, MT3, NTRK1, TPR, RNF32, ATXN1, SQSTM1, RANBP2, PSMC5, NBN, NUP153, TRIM37, HSPA1B, HSPA1A, NUP98, PRKN, STUB1, POLD1, CLU, MVB12A, CDH1, MIOX,
TRIM66, XRN2, CCT8, DNAJB2, HDAC6, BAG5, SKP2, DBF4B, SYNE1, PINK1, NEFM, NEFH, ATF4, URB2, SYNE2, CABIN1, SNCB, GIT1, PICALM, LRRK2, UCMA, PSMC4, AGL, NXF1, HTT,
GYS1, HSP90AB1

Gene list: inclusion body
A discrete intracellular part formed of aggregated molecules such as proteins or other biopolymers. (Gene Ontology, GO_0016234)
